Organism: Arabidopsis thaliana
Source: Gene Ontology annotations
Aspect: biological process
Evidence codes: IBA biological aspect of ancestor

Genes annotated directly (1):
- AT3G54750 (downstream neighbor of Son): involved in, IBA

Further genes annotated to more specific terms (11):
CDC45, CDT1A, CDT1B, ICU2, MCM2, MCM3, MCM4, MCM6, POLD2, PSF1, RAD51

GO term: nuclear DNA replication
The DNA-dependent DNA replication that occurs in the nucleus of eukaryotic organisms as part of the cell cycle.
Identifier: GO:0033260
Synonyms: DNA replication involved in S phase; DNA replication involved in S-phase; nuclear cell cycle DNA replication
Parent terms: is a cell cycle DNA replication
Child terms with annotated genes: premeiotic DNA replication (1); DNA replication preinitiation complex assembly (3); nuclear cell cycle DNA replication initiation (4); DNA strand elongation involved in nuclear cell cycle DNA replication (1); mitotic DNA replication (9)
